Organism: Schizosaccharomyces pombe
Source: PomBase single-locus phenotype annotations

Genes whose perturbation gives this phenotype (1):
- set2 (histone lysine H3-K36 methyltransferase Set2): set2delta (deletion, Chromatin immunoprecipitation experiment) PMID:28903048

Phenotype: abolished histone H3-K36 trimethylation at promoter during vegetative growth
A cellular process phenotype observed in the vegetative growth phase of the life cycle in which trimethylation of lysine at position 36 of histone H3 in one or more promoter regions does not occur.
Identifier: FYPO:0006402
Synonyms: abolished histone H3 K36 trimethylation at promoter during vegetative growth; abolished histone H3K36me3 at promoter during vegetative growth; abolished histone lysine H3 K36 trimethylation at promoter during vegetative growth; histone H3-K36 trimethylation abolished at promoter during vegetative growth; histone H3-K36 trimethylation absent at promoter during vegetative growth
Parent terms: is a abolished histone H3-K36 trimethylation during vegetative growth
